Gene set: RRP1
Species: Homo sapiens
Database: Enrichr library BioPlex 2017
Set type: proteins that physically interact with the named protein or belong to its complex
Resource: http://bioplex.hms.harvard.edu/

Genes (16):
- CDH5 (cadherin 5)
- CHST8 (carbohydrate sulfotransferase 8)
- CLEC3A (C-type lectin domain family 3 member A)
- CLMP (CXADR like cell adhesion molecule)
- EPHA1 (EPH receptor A1)
- FAM234B (family with sequence similarity 234 member B)
- MAK16 (MAK16 homolog)
- NECTIN4 (nectin cell adhesion molecule 4)
- NEUROG3 (neurogenin 3)
- PACC1 (proton activated chloride channel 1)
- PNKD (PNKD metallo-beta-lactamase domain containing)
- RPL18 (ribosomal protein L18)
- SCN2B (sodium voltage-gated channel beta subunit 2)
- TNFRSF13B (TNF receptor superfamily member 13B)
- VSIG1 (V-set and immunoglobulin domain containing 1)
- VTN (vitronectin)
